Organism: Homo sapiens
Source: miEAA, miRPathDB GO Biological process mature

microRNAs (13):
hsa-miR-27a-5p hsa-miR-22-3p hsa-miR-33a-5p hsa-miR-130b-3p hsa-miR-126-3p hsa-miR-206 hsa-miR-196b-5p hsa-miR-708-5p hsa-miR-148b-3p hsa-miR-19a-3p hsa-miR-130a-3p hsa-miR-8053 hsa-miR-184

microRNA set: regulation of lipid catabolic process
